GO term: protein-phosphatidylethanolamide deconjugating activity
Species: Bos taurus
Database: Gene Ontology annotations
Description: Catalysis of the reaction: [protein]-C-terminal L-amino acid-glycyl-phosphatidylethanolamide + H2O = [protein]-C-terminal L-amino acid-glycine + a 1,2-diacyl-sn-glycero-3-phosphoethanolamine. An example of this reaction is the removal of ATG8 from membranes to which it is covalently linked to a phosphatidylethanolamid via its terminal glycine residue.
Identifier: GO:0019786
Synonyms: Atg8-specific protease activity
Parent terms: is a hydrolase activity; is a catalytic activity, acting on a protein
Aspect: molecular function
Evidence codes: IBA biological aspect of ancestor; IEA electronic annotation; ISS sequence or structural similarity

Genes annotated directly (4):
- ATG4B (autophagy related 4B cysteine peptidase): enables, IEA; IBA
- ATG4C (autophagy related 4C cysteine peptidase): enables, IEA
- ATG4D (autophagy related 4D cysteine peptidase): enables, IEA; IBA
- ATG4A (autophagy related 4A cysteine peptidase): enables, IEA; IBA; ISS
